Organism: Homo sapiens
Source: miEAA, MNDR precursor

microRNAs (6):
- hsa-mir-208a
- hsa-mir-133a-1
- hsa-mir-206
- hsa-mir-200c
- hsa-mir-1-1
- hsa-mir-21

microRNA set: Vascular hypertrophy
